GO term: disulfide oxidoreductase activity
Species: Mus musculus
Database: Gene Ontology annotations
Description: Catalysis of the reaction: substrate with reduced sulfide groups = substrate with oxidized disulfide bonds.
Identifier: GO:0015036
Synonyms: disulphide oxidoreductase activity
Parent terms: is a oxidoreductase activity, acting on a sulfur group of donors
Child terms with annotated genes: protein-disulfide reductase activity (36); glutathione disulfide oxidoreductase activity (5); thiol oxidase activity (6)
Aspect: molecular function
Evidence codes: IBA biological aspect of ancestor; IDA direct assay; IEA electronic annotation; IMP mutant phenotype; ISO sequence orthology; ISS sequence or structural similarity; TAS traceable author statement

Genes annotated directly (9):
- Coil (coilin): enables, IDA PMID:17284516
- Dnajc10 (DnaJ heat shock protein family (Hsp40) member C10): enables, IDA PMID:18653895; IEA
- Ero1b (endoplasmic reticulum oxidoreductase 1 beta): enables, IDA (part of insulin processing; occurs in endoplasmic reticulum lumen) PMID:20308425; IMP (part of insulin processing; occurs in endoplasmic reticulum lumen) PMID:20308425
- Glrx (glutaredoxin): enables, IEA
- Ifi30 (interferon gamma inducible protein 30): enables, TAS PMID:11701933
- Tmx1 (thioredoxin-related transmembrane protein 1): enables, IBA; IEA; ISO
- Tmx2 (thioredoxin-related transmembrane protein 2): enables, ISS; IBA; IEA; ISO
- Tmx4 (thioredoxin-related transmembrane protein 4): enables, IBA
- Txnl1 (thioredoxin-like 1): enables, IEA; ISO

Further genes annotated to more specific terms (35):
- AU015836 (expressed sequence AU015836)
- Ccs (copper chaperone for superoxide dismutase)
- Chchd4 (coiled-coil-helix-coiled-coil-helix domain containing 4)
- Clic1 (chloride intracellular channel 1)
- Clic3 (chloride intracellular channel 3)
- Coa6 (cytochrome c oxidase assembly factor 6)
- Coa7 (cytochrome c oxidase assembly factor 7)
- Ero1a (endoplasmic reticulum oxidoreductase 1 alpha)
- Gfer (growth factor, augmenter of liver regeneration)
- Glrx2 (glutaredoxin 2)
- Gsr (glutathione reductase)
- Gsto1 (glutathione S-transferase omega 1)
- Gsto2 (glutathione S-transferase omega 2)
- Nxn (nucleoredoxin)
- P4hb (prolyl 4-hydroxylase, beta polypeptide)
- Pdia2 (protein disulfide isomerase associated 2)
- Pdia3 (protein disulfide isomerase associated 3)
- Pdia4 (protein disulfide isomerase associated 4)
- Pdia5 (protein disulfide isomerase associated 5)
- Pdia6 (protein disulfide isomerase associated 6)
- Pgk1 (phosphoglycerate kinase 1)
- Qsox1 (quiescin Q6 sulfhydryl oxidase 1)
- Qsox2 (quiescin Q6 sulfhydryl oxidase 2)
- Sco2 (SCO2 cytochrome c oxidase assembly protein)
- Selenot (selenoprotein T)
- Tmx3 (thioredoxin-related transmembrane protein 3)
- Txn1 (thioredoxin 1)
- Txn2 (thioredoxin 2)
- Txndc12 (thioredoxin domain containing 12 (endoplasmic reticulum))
- Txndc17 (thioredoxin domain containing 17)
- Txndc2 (thioredoxin domain containing 2 (spermatozoa))
- Txndc5 (thioredoxin domain containing 5)
- Txnrd1 (thioredoxin reductase 1)
- Txnrd2 (thioredoxin reductase 2)
- Txnrd3 (thioredoxin reductase 3)
